Disease: brain stem glioma
Species: Drosophila melanogaster
Database: Alliance of Genome Resources disease annotations
Description: A brain stem cancer that is characterized by mass lesion of the brainstem, associated cranial nerve nuclei and long tracts, has material basis in abnormally proliferating cells, derives from glial cells.
Identifier: DOID:4202
Synonyms: brainstem neuroglial tumor
Parent terms: is a brain glioma; is a high grade glioma; is a brain stem cancer
Evidence codes: IEA electronic annotation

Associated genes (1):
- Pvr (PDGF- and VEGF-receptor related): marker via orthology, IEA based on PDGFRA (Hsa)
